GO term: cartilage development
Species: Gallus gallus
Database: Gene Ontology annotations
Description: The process whose specific outcome is the progression of a cartilage element over time, from its formation to the mature structure. Cartilage elements are skeletal elements that consist of connective tissue dominated by extracellular matrix containing collagen type II and large amounts of proteoglycan, particularly chondroitin sulfate.
Identifier: GO:0051216
Synonyms: cartilage biogenesis; cartilage biosynthesis; cartilage element development; cartilage formation; cartilage organ development; chondrogenesis
Parent terms: is a animal organ development; part of skeletal system development; part of connective tissue development
Child terms with annotated genes: cartilage condensation (5); chondrocyte differentiation (28); cartilage development involved in endochondral bone morphogenesis (13); cartilage morphogenesis (1); chondroblast differentiation (5); articular cartilage development (3)
Aspect: biological process
Evidence codes: IBA biological aspect of ancestor; IEA electronic annotation; IEP expression pattern; IMP mutant phenotype; ISS sequence or structural similarity; TAS traceable author statement

Genes annotated directly (6):
- CTDSPL2 (CTD small phosphatase like 2): involved in, ISS
- DDRGK1 (DDRGK domain containing 1): involved in, IBA; IEA
- FGF8 (fibroblast growth factor 8): involved in, IMP PMID:17889828
- IHH (indian hedgehog): involved in, IEP PMID:12968668; ISS
- PTN (pleiotrophin): involved in, IEP PMID:19526365
- TGFB2 (transforming growth factor beta 2): involved in, TAS PMID:15828015

Genes annotated directly: involved in, IEA (16):
- GATA3 (GATA binding protein 3)
- HYAL1 (hyaluronoglucosaminidase 1)
- HYAL2 (hyaluronidase 2)
- HYAL3 (hyaluronoglucosaminidase 3)
- NFATC2 (nuclear factor of activated T-cells 2)
- NFIA (nuclear factor I A)
- NOG (noggin)
- NOG2 (noggin 2)
- NPR2 (natriuretic peptide receptor 2)
- PKD1 (polycystin 1, transient receptor potential channel interacting)
- SNORC (secondary ossification center associated regulator of chondrocyte maturation)
- SOX9 (SRY-box 9)
- SULF1 (sulfatase 1)
- SULF2 (sulfatase 2)
- TRIP11 (thyroid hormone receptor interactor 11)
- ZBTB32 (zinc finger and BTB domain containing 32)

Further genes annotated to more specific terms (36):
ADAMTS12, ANXA2, CDH2, CER1, WNT5B, EXFABP, BMPR2, OSR1, A0A8V0ZYL9, BMPR1A, SDC3, OPTC, SNX19, EPYC, BMP2, RUNX2, BMP4, BMPR1B, ATF2, TSKU, GDF5, SLC26A2, SHH, RUNX1, NPPC,
CCN3, MUSTN1, CTAGE1, CDH7, TRPV4, OGN, RUNX3, NFIB, FGF4, RB1, STC1
